Organism: Homo sapiens
Source: DSigDB
Evidence: approved drug, ChEMBL activity

Targets (1):
- IDH1 (isocitrate dehydrogenase (NADP(+)) 1): Potency 20596.2 nM

Compound: estradiol valerate
